# cellular response to dsDNA

Organism: Mus musculus
Source: Gene Ontology annotations
Aspect: biological process
Evidence codes: IEA electronic annotation; ISO sequence orthology; ISS sequence or structural similarity

Any process that results in a change in state or activity of a cell (in terms of movement, secretion, enzyme production, gene expression, etc.) as a result of a double-stranded DNA stimulus.

Genes annotated directly (2):
- Epg5 (ectopic P-granules 5 autophagy tethering factor): involved in, ISS; IEA; ISO
- Riok3 (RIO kinase 3): involved in, IEA; ISO

Identifier: GO:1990786
Parent terms: is a cellular response to nitrogen compound; is a response to dsDNA
